Organism: Homo sapiens
Source: Probes & Drugs

Targets (12):
- ADRA2A (adrenoceptor alpha 2A): cellular pActivity 6.58
- ADRA2C (adrenoceptor alpha 2C): cellular pActivity 5.92
- CHRM2 (cholinergic receptor muscarinic 2): cellular pActivity 5.68
- CYP2D6 (cytochrome P450 family 2 subfamily D member 6 (gene/pseudogene)): cellular pActivity 6.16
- CYP3A4 (cytochrome P450 family 3 subfamily A member 4): cellular pActivity 5.52
- DRD2 (dopamine receptor D2): cellular pActivity 7.04
- DRD3 (dopamine receptor D3): cellular pActivity 7.78
- EGFR (epidermal growth factor receptor): cellular pActivity 5.49
- FYN (FYN proto-oncogene, Src family tyrosine kinase): cellular pActivity 6.09
- MC3R (melanocortin 3 receptor): cellular pActivity 5.5
- MC5R (melanocortin 5 receptor): cellular pActivity 6.93
- TACR2 (tachykinin receptor 2): cellular pActivity 6.03

Compound: L-744832
